RAGE receptor binding
Macaca mulatta, Gene Ontology annotations

Binding to a RAGE receptor, the receptor for advanced glycation end-products.

Identifier: GO:0050786
Synonyms: advanced glycation end-product receptor binding
Parent terms: is a signaling receptor binding
Aspect: molecular function
Evidence codes: IBA biological aspect of ancestor; IEA electronic annotation

Genes annotated directly (1):
- HMGB2 (high mobility group box 2): enables, IEA

Genes annotated directly: enables, IBA; IEA (4):
S100A12, S100A4, A0A5F7ZRN1, S100B
